# dGTP catabolic process

Organism: Arabidopsis thaliana
Source: Gene Ontology annotations
Aspect: biological process
Evidence codes: IBA biological aspect of ancestor

The chemical reactions and pathways resulting in the breakdown of dGTP, guanosine triphosphate.

Genes annotated directly (3):
- AT5G40270 (HD domain-containing metal-dependent phosphohydrolase family protein): involved in, IBA
- AT5G40290 (HD domain-containing metal-dependent phosphohydrolase family protein): involved in, IBA
- NUDX1 (nudix hydrolase 1): involved in, IBA

Identifier: GO:0006203
Synonyms: dGTP breakdown; dGTP catabolism; dGTP degradation
Parent terms: is a purine deoxyribonucleotide catabolic process; is a deoxyribonucleoside triphosphate catabolic process; is a purine deoxyribonucleoside triphosphate catabolic process; is a dGTP metabolic process
